COTININE
Homo sapiens, Probes & Drugs

Targets (15):
- CHRNA10 (cholinergic receptor nicotinic alpha 10 subunit): biochemical pActivity 6.21
- CHRNA2 (cholinergic receptor nicotinic alpha 2 subunit): biochemical pActivity 6.21
- CHRNA3 (cholinergic receptor nicotinic alpha 3 subunit): biochemical pActivity 6.21
- CHRNA4 (cholinergic receptor nicotinic alpha 4 subunit): biochemical pActivity 6.21
- CHRNA5 (cholinergic receptor nicotinic alpha 5 subunit): biochemical pActivity 6.21
- CHRNA6 (cholinergic receptor nicotinic alpha 6 subunit): biochemical pActivity 6.21
- CHRNA7 (cholinergic receptor nicotinic alpha 7 subunit): biochemical pActivity 6.21
- CHRNA9 (cholinergic receptor nicotinic alpha 9 subunit): biochemical pActivity 6.21
- CHRNB2 (cholinergic receptor nicotinic beta 2 subunit): biochemical pActivity 6.21
- CHRNB3 (cholinergic receptor nicotinic beta 3 subunit): biochemical pActivity 6.21
- CHRNB4 (cholinergic receptor nicotinic beta 4 subunit): biochemical pActivity 6.21
- KDM4E (lysine demethylase 4E): biochemical pActivity 4.4
- KMT2A (lysine methyltransferase 2A): biochemical pActivity 4.4
- MEN1 (menin 1): biochemical pActivity 4.4
- NPSR1 (neuropeptide S receptor 1): biochemical pActivity 5.3
